Organism: Caenorhabditis elegans
Source: Gene Ontology annotations
Aspect: molecular function
Evidence codes: IBA biological aspect of ancestor

Genes annotated directly (1):
- wdr-20 (WD repeat-containing protein 20 homolog;WD_REPEATS_REGION domain-containing protein): enables, IBA

GO term: deubiquitinase activator activity
Binds to and increases the activity of a deubiquitinase.
Identifier: GO:0035800
Parent terms: is a peptidase activator activity
